Organism: Mus musculus
Source: miEAA, GO Annotations indirect mature

microRNAs (10):
mmu-miR-1251-5p, mmu-miR-24-3p, mmu-miR-466q, mmu-miR-532-5p, mmu-miR-466f-3p, mmu-miR-297a-5p, mmu-miR-467f, mmu-miR-879-3p, mmu-miR-466i-3p, mmu-miR-669c-3p

microRNA set: cGMP catabolic process (GO:0046069)
